Term: dihydropyrimidinase deficiency
Species: Homo sapiens
Database: DISEASES (Jensen lab), knowledge channel; confidence from 1 to 5
Description: A pyrimidine metabolic disorder characterized by a defect in the degradation of uracil and thymine resulting in elevated levels of 5,6-dihydrouracil and 5,6-dihydrothymine in urine that has material basis in homozygous or compound heterozygous mutation in the DPYS gene on chromosome 8q22.3.
Identifier: DOID:0111629
Synonyms: DIHYDROPYRIMIDINURIA; DPH deficiency; DPYSD; DPYS deficiency; DPYS-RELATED CONDITION; DPYS-RELATED DISORDERS
Parent terms: is a autosomal recessive disease; is a pyrimidine metabolic disorder

Genes annotated directly (1):
- DPYS (dihydropyrimidinase): confidence 5, MedlinePlus
